Organism: Homo sapiens
Source: Enrichr library Rummagene transcription factors
Set type: gene sets mined from supplementary tables of open-access papers
Resource: https://rummagene.com/

Genes (84):
- SORBS2 (sorbin and SH3 domain containing 2)
- NUAK1 (NUAK family kinase 1)
- ACTN2 (actinin alpha 2)
- BMPR1A (bone morphogenetic protein receptor type 1A)
- KIF13A (kinesin family member 13A)
- NKX2-5 (NK2 homeobox 5)
- GATA6 (GATA binding protein 6)
- BZW2 (basic leucine zipper and W2 domains 2)
- ST6GAL1 (ST6 beta-galactoside alpha-2,6-sialyltransferase 1)
- ARID1A (AT-rich interaction domain 1A)
- RAPGEF2 (Rap guanine nucleotide exchange factor 2)
- IRF2BP2 (interferon regulatory factor 2 binding protein 2)
- LDB3 (LIM domain binding 3)
- GADD45A (growth arrest and DNA damage inducible alpha)
- MYL4 (myosin light chain 4)
- CSRP3 (cysteine and glycine rich protein 3)
- PLN (phospholamban)
- CDC42EP3 (CDC42 effector protein 3)
- FABP3 (fatty acid binding protein 3)
- JPH2 (junctophilin 2)
- GPAT3 (glycerol-3-phosphate acyltransferase 3)
- MYL3 (myosin light chain 3)
- JPH1 (junctophilin 1)
- SH3BGR (SH3 domain binding glutamate rich protein)
- KLF9 (KLF transcription factor 9)
- PRKAR1A (protein kinase cAMP-dependent type I regulatory subunit alpha)
- MICAL3 (microtubule associated monooxygenase, calponin and LIM domain containing 3)
- SLC38A1 (solute carrier family 38 member 1)
- OPTC (opticin)
- CMYA5 (cardiomyopathy associated 5)
- SRL (sarcalumenin)
- POPDC2 (popeye domain cAMP effector 2)
- TRIM55 (tripartite motif containing 55)
- MAT2A (methionine adenosyltransferase 2A)
- WIPI1 (WD repeat domain, phosphoinositide interacting 1)
- MYL12A (myosin light chain 12A)
- STK39 (serine/threonine kinase 39)
- FGFR1 (fibroblast growth factor receptor 1)
- MYL12B (myosin light chain 12B)
- NAV1 (neuron navigator 1)
- FSD2 (fibronectin type III and SPRY domain containing 2)
- LRRFIP1 (LRR binding FLII interacting protein 1)
- TNNC1 (troponin C1, slow skeletal and cardiac type)
- PGM1 (phosphoglucomutase 1)
- RND3 (Rho family GTPase 3)
- MXRA7 (matrix remodeling associated 7)
- IRF2BPL (interferon regulatory factor 2 binding protein like)
- ADAM19 (ADAM metallopeptidase domain 19)
- PYGB (glycogen phosphorylase B)
- TXNIP (thioredoxin interacting protein)
- SAMD4A (sterile alpha motif domain containing 4A)
- H2AC21 (H2A clustered histone 21)
- AFG3L2 (AFG3 like matrix AAA peptidase subunit 2)
- FLNC (filamin C)
- PFDN1 (prefoldin subunit 1)
- SCHIP1 (schwannomin interacting protein 1)
- TNNT2 (troponin T2, cardiac type)
- ACTC1 (actin alpha cardiac muscle 1)
- MYLK3 (myosin light chain kinase 3)
- DAPK3 (death associated protein kinase 3)
- RBM20 (RNA binding motif protein 20)
- ROR1 (ROR family WNT receptor 1)
- ZFAND5 (zinc finger AN1-type containing 5)
- SLC20A2 (solute carrier family 20 member 2)
- HSPB7 (heat shock protein family B (small) member 7)
- RBM24 (RNA binding motif protein 24)
- CMC2 (C-X9-C motif containing 2)
- PALM2AKAP2 (PALM2 and AKAP2 fusion)
- SYNPO2L (synaptopodin 2 like)
- TRAK1 (trafficking kinesin protein 1)
- LMO7 (LIM domain 7)
- FOXP1 (forkhead box P1)
- SMYD1 (SET and MYND domain containing 1)
- MTHFR (methylenetetrahydrofolate reductase)
- FILIP1 (filamin A interacting protein 1)
- TTN (titin)
- JOSD2 (Josephin domain containing 2)
- FNDC9 (fibronectin type III domain containing 9)
- XIRP1 (xin actin binding repeat containing 1)
- STOM (stomatin)
- LMOD2 (leiomodin 2)
- ANKRD1 (ankyrin repeat domain 1)
- FOS (Fos proto-oncogene, AP-1 transcription factor subunit)
- SLMAP (sarcolemma associated protein)

Set: PMC9008061-41467 2022 29733 MOESM4 ESM.xlsx-ERRg SE peaks-Nearest Ensembl ESRRG
Study: PMC9008061
